Gene list: PMC10330983-ab-22-0432-Supplementary-Table-11.pdf-65-PRKG2 PRKG2
Species: Homo sapiens
Database: Enrichr library Rummagene kinases
Study: PMC10330983
Set type: gene sets mined from supplementary tables of open-access papers
Resource: https://rummagene.com/

Genes (10):
- PRKN (parkin RBR E3 ubiquitin protein ligase)
- PRORP (protein only RNase P catalytic subunit)
- PRSS35 (serine protease 35)
- PRXL2C (peroxiredoxin like 2C)
- PTBP1 (polypyrimidine tract binding protein 1)
- PTGFR (prostaglandin F receptor)
- PTPN21 (protein tyrosine phosphatase non-receptor type 21)
- PTPN9 (protein tyrosine phosphatase non-receptor type 9)
- PTPRC (protein tyrosine phosphatase receptor type C)
- PTPRD (protein tyrosine phosphatase receptor type D)
